Organism: Homo sapiens
Source: DisGeNET, all sources
Class: Disease or Syndrome

Score below 0.1, mostly text-mined (8):
- SI (sucrase-isomaltase)
- MGAM (maltase-glucoamylase)
- GAA (alpha glucosidase)
- ELF3 (E74 like ETS transcription factor 3)
- DES (desmin)
- GPT (glutamic--pyruvic transaminase)
- CCL27 (C-C motif chemokine ligand 27)
- SLC17A5 (solute carrier family 17 member 5)

Disease: Glycogen storage disease due to acid maltase deficiency, late-onset
UMLS: C0342753
